Cell type: Myeloid cell, Eye
Species: Homo sapiens
Database: CellMarker 2.0
Cell Ontology: CL:0000763
Papers: Intraocular dendritic cells characterize HLA-B27-associated acute anterior uveitis. eLife 2021 (PMID 34783307)
Tissue: Eye
Condition: normal

Marker genes (2):
- CCL2 (C-C motif chemokine ligand 2): experiment (PMID 34783307)
- S100A8 (S100 calcium binding protein A8): experiment (PMID 34783307)
